# cell aggregation

Organism: Candida tropicalis MYA-3404
Source: Gene Ontology annotations
Aspect: biological process
Evidence codes: IEA electronic annotation

The clustering together and adhesion of initially separate cells to form an aggregate. Examples include the clustering of unicellular organisms or blood cells in suspension and the condensation of mesenchymal cells during cartilage formation.

Genes annotated directly (2):
- ACE2 (DNA-binding transcription factor): acts upstream of or within, IEA
- CHT3 (Cht3p): acts upstream of or within, IEA

Further genes annotated to more specific terms (180):
ADA2, ADH1, ADH5, AHR1, ALS6, ARG81, ATG1, ATG9, BCR1, BEM2, BGL2, BRE1, BRG1, CAK1, CAS4, CAS5, CAT2, CBK1, CCN1, CEK1, CHK1, CKB1, CKB2, CLA4, CLN3,
CPH1, CRZ2, CSR1, CTA26, CTRG_00099, CTRG_00478, CTRG_00809, CTRG_00903, CTRG_00944, CTRG_01728, CTRG_01856, CTRG_01910, CTRG_02074, CTRG_02134, CTRG_02182, CTRG_02229, CTRG_02372, CTRG_02492, CTRG_03003, CTRG_03167, CTRG_03786, CTRG_03808, CTRG_03949, CTRG_04251, CTRG_04290,
CTRG_04318, CTRG_04509, CTRG_04534, CTRG_04858, CTRG_04906, CTRG_04948, CTRG_04985, CTRG_05122, CTRG_05164, CTRG_05298, CTRG_05301, CTRG_05610, CTRG_05694, CTRG_06062, CTRG_06117, CTRG_06157, CUP2, CUP5, CYR1, CZF1, DAL81, DHH1, DSE1, ECE1, ERG251,
ERG6, FAS2, FCR3, FGR27, FLO8, GAL7, GCA2, GCN2, GCN4, GIN4, GUP1, HAP2, HAP31, HAP5, HGC1, HSP104, IFD6, IFU5, IPT1, IRE1, KEM1, KIC1, LEU3, MDS3, MEC1,
MED20, MED3, MET4, MFG1, MKC1, MNT1, MNT2, MOB2, MP65, MRR2, MSS11, NDH51, NDT80, NOT3, NOT4, NUP85, PDE2, PDX1, PEP12, PGA1, PGA26, PGA7, PHR1, PIKA, PMT1,
PMT2, PMT4, PMT6, PPH21, QCR7, QDR1, QDR2, QDR3, RAD6, RAP1, RAS1, RBF1, RBT5, RHR2, RIX7, ROB1, SFP1, SMI1, SNF1, SNF5, SOH1, SRB9, SSU81, STE2, SUC1,
SUN41, SUR7, SUV3, SWE1, TAF14, TEC1, TPK2, TRY3, TRY4, TRY5, TRY6, TYE7, UGA33, UME6, UPC2, VMA11, VMA4, VPS1, WAR1, WH11, WOR1, WOR3, XOG1, YAK1, YVC1,
ZCF15, ZCF31, ZCF39, ZCF8, ZNC1

Identifier: GO:0098743
Parent terms: is a cellular process
Child terms with annotated genes: aggregation of unicellular organisms (181)
